Relations of Homo sapiens KIF5C in curated interaction databases, through Pathway Commons

KIF5C interacts with AATK (IntAct/BioGRID) [PMID 35384245]; ACE2 (BioGRID) [PMID 36057605]; ANKMY2 (BioGRID) [PMID 26344197]; ANKRD27 (IntAct) [PMID 22705394]; AURKAIP1 (IntAct/BioGRID) [PMID 29568061]; AZIN1 (IntAct/BioGRID) [PMID 26186194, 28514442]; BMI1 (IntAct) [PMID 34316702]; BRK1 (BioGRID) [PMID 33961781]; CBY1 (IntAct/BioGRID) [PMID 27173435]; CEP135 (IntAct) [PMID 35709258]; CEP63 (IntAct) [PMID 35709258]; CFTR (BioGRID) [PMID 17110338]; COG6 (IntAct/BioGRID) [PMID 28514442, 33961781]; CSAG2 (IntAct) [PMID 32761762]; CSAG3 (IntAct) [PMID 32761762]; CSNK2A1 (IntAct/BioGRID) [PMID 19011756]; CSNK2A2 (IntAct) [PMID 19011756]; CSNK2B (IntAct) [PMID 19011756]; CUL1 (IntAct/BioGRID) [PMID 21145461]; DISC1 (IntAct) [PMID 31413325]; EEA1 (IntAct/BioGRID) [PMID 29568061]; ERBB2 (IntAct/BioGRID) [PMID 35384245]; EXOC1 (IntAct/BioGRID) [PMID 28514442, 33961781]; EZH2 (BioGRID) [PMID 36517590]; EZR (IntAct/BioGRID) [PMID 29568061].
KIF5C interacts with FGFR1 (IntAct/BioGRID) [PMID 35384245]; FHIP1A (BioGRID) [PMID 34882091]; FHIP2A (IntAct/BioGRID) [PMID 34882091]; FHIP2B (IntAct/BioGRID) [PMID 34882091]; FMR1 (IntAct) [PMID 31413325]; HES4 (IntAct) [PMID 20195357]; HEXIM1 (BioGRID) [PMID 29845934]; HNRNPL (BioGRID) [PMID 28611215]; HOMER1 (BioGRID) [PMID 26186194]; HOOK1 (BioGRID) [PMID 28718761]; HOOK2 (IntAct) [PMID 34882091]; HVCN1 (BioGRID) [PMID 33961781]; ILF3 (BioGRID) [PMID 22751105]; IMMP1L (IntAct/BioGRID) [PMID 31617661]; INSYN1 (BioGRID) [PMID 33961781]; ITSN1 (IntAct) [PMID 35914814]; KIF5A (HPRD) [PMID 10964943]; KIF5B (BioGRID) [PMID 9624122]; KLC1 (IntAct/BioGRID/HPRD) [PMID 9624122, 10491391, 26344197, 28514442, 33961781]; KLC2 (BioGRID) [PMID 9624122, 26344197, 35271311]; KLC3 (BioGRID/HPRD) [PMID 11319135, 33961781]; KLC4 (BioGRID) [PMID 26344197, 35271311]; KPTN (BioGRID) [PMID 26186194]; LMTK2 (IntAct/BioGRID) [PMID 35384245]; MAGEA3 (BioGRID) [PMID 31267705].
KIF5C interacts with MAPT (IntAct) [PMID 35063084]; MEOX2 (BioGRID) [PMID 32296183]; METTL14 (BioGRID) [PMID 36597993]; MYCL (IntAct/BioGRID) [PMID 28514442, 33961781]; NCOA2 (HPRD) [PMID 11986669]; NEURL4 (IntAct) [PMID 29426014]; NTRK1 (BioGRID) [PMID 25921289]; NUP62 (BioGRID) [PMID 33961781]; NUPR1 (BioGRID) [PMID 32780723]; PCNT (IntAct) [PMID 35914814]; PPT1 (BioGRID) [PMID 26217791]; RANBP2 (BioGRID) [PMID 17887960]; RHOT1 (IntAct) [PMID 19135897]; SNAPIN (IntAct/BioGRID/HPRD) [PMID 16169070]; SYCE1 (BioGRID) [PMID 33961781]; SYNE4 (IntAct/BioGRID) [PMID 26186194, 28514442, 33961781]; TANK (IntAct/BioGRID) [PMID 30561431]; TGOLN2 (IntAct/BioGRID) [PMID 29568061]; TNFAIP3 (IntAct/BioGRID) [PMID 30561431]; TNIK (IntAct) [PMID 31413325]; TP53 (BioGRID) [PMID 32807901]; TRAK1 (BIND/BioGRID) [PMID 15644324]; TRAK2 (IntAct/BioGRID) [PMID 15644324, 26186194, 28514442, 33961781]; TRIM28 (BioGRID) [PMID 29955894]; TRIM67 (BioGRID) [PMID 36215168].
KIF5C interacts with TRIP6 (IntAct/BioGRID) [PMID 26186194, 28514442, 33961781]; YWHAB (IntAct/BioGRID) [PMID 28514442, 33961781, 35271311]; YWHAG (IntAct/BioGRID/HPRD) [PMID 15324660, 17353931, 28514442, 33961781, 35271311, 36931259]; YWHAH (IntAct/BioGRID) [PMID 28514442, 33961781, 35271311, 36931259]; YWHAQ (IntAct/BioGRID) [PMID 17353931, 28514442, 33961781]; YWHAZ (IntAct/BioGRID) [PMID 28514442, 33961781].
KIF5C is in a complex with ZFYVE27 (CORUM) [PMID 21976701].